# parkinsonism

Organism: Homo sapiens
Source: Harmonizome dataset HPO Gene-Disease Associations
Set type: phenotype
Association: gene-phenotype associations by mapping disease genes to disease phenotypes
Measurement: association by data aggregation

Characteristic neurologic anomaly resulting form degeneration of dopamine-generating cells in the substantia nigra, a region of the midbrain, characterized clinically by shaking, rigidity, slowness of movement and difficulty with walking and gait. (Human Phenotype Ontology, HP_0001300)

Genes (51):
VPS13A, FTL, APP, SLC20A2, TWNK, SNCB, POLG, PLA2G6, DCTN1, VPS35, GIGYF2, SNCA, CLN3, TAF1, PSEN1, SLC30A10, PINK1, AFG3L2, PPP2R2B, APOE, DNAJC6, EIF4G1, SLC6A3, PTS, LRRK2,
WDR45, ATP13A2, GCH1, ATXN3, CHCHD10, PDGFRB, HTRA2, GRN, KIF5A, C9orf72, PRKN, ATP1A3, MECP2, PRKRA, PDGFB, FMR1, ATP6AP2, PRNP, MAPT, TH, TBP, DNAJC5, SYNJ1, PANK2, FBXO7,
C19orf12

Link: http://compbio.charite.de/hpoweb/showterm?id=HP:0001300
